NONHSAG043581
Homo sapiens, miEAA, NPInter mature

microRNAs (5):
hsa-miR-186-3p, hsa-miR-218-1-3p, hsa-miR-425-5p, hsa-miR-4644, hsa-miR-494-3p
